Organism: Sus scrofa
Source: Gene Ontology annotations
Aspect: molecular function
Evidence codes: EXP inferred from experiment; IBA biological aspect of ancestor; IDA direct assay; IEA electronic annotation

Genes annotated directly (5):
- EHHADH: enables, IEA; IBA
- HSD17B10: enables, IEA
- HADHA: enables, IEA
- HSD17B4: enables, IBA; IEA
- HADH: enables, IDA PMID:2817332; EXP PMID:9593854; IEA; IBA

GO term: (3S)-3-hydroxyacyl-CoA dehydrogenase (NAD+) activity
Catalysis of the reaction: a (3S)-3-hydroxyacyl-CoA + NAD+ = a 3-oxoacyl-CoA + NADH + H+.
Identifier: GO:0003857
Parent terms: is a oxidoreductase activity, acting on the CH-OH group of donors, NAD or NADP as acceptor
Child terms with annotated genes: long-chain (3S)-3-hydroxyacyl-CoA dehydrogenase (NAD+) activity (3)
